Organism: Homo sapiens
Source: Enrichr library Rummagene signatures
Set type: gene sets mined from supplementary tables of open-access papers
Resource: https://rummagene.com/

Labelled down (778):
S100A9, PSMD5, RAB32, FYTTD1, ACTR2, THYN1, PBXIP1, DNAJB2, TMA7B, DGKA, EHD1, TRPV2, ALDH2, KLC4, OAS3, COQ7, NGLY1, ABR, BRCC3, LSP1, PRTN3, PPP2R5A, CD38, IKBKE, SERPINB6,
IAH1, PCCA, TLN1, ITPR2, LRRC57, CPPED1, OGFR, SCAMP2, APOL4, NMT2, SULT1B1, F11R, HK3, PIK3R1, GNAI2, APEX1, IQGAP2, EPPK1, FKBP15, RASA2, RABGAP1L, BABAM2, SEPHS1, ERI3, CAP1,
SH3GLB1, CCS, SAP30L, RGS19, STAT5B, ECI2, STK10, PUDP, HEXB, ABRAXAS2, ARHGAP9, CMPK2, TALDO1, LZTFL1, DGKZ, STK38, COQ5, IPCEF1, BIN2, CLYBL, NCF2, SHFL, NCOR2, HECA, GRB2,
PLEKHF1, ACTR3, HMGB2, RASSF2, CTSB, POU2F1, DOK2, ERBIN, RIN3, ARPC1B, GAA, CDKN2AIP, TPM3, LZIC, AGAP2, SAMHD1, VAMP8, CAST, NDRG1, SEPTIN9, HCFC1, ERCC4, SIRT3, GLIPR2, BAZ2B,
CCDC88B, RUNX1, HAUS1, GBP2, CRTC3, CRYZ, JAK1, SH2D1A, MYADM, H1-3, GLG1, PIK3R2, GRAPL, GLRX, SEPTIN6, TKFC, RMC1, LCP1, NR3C1, MAST3, TWF2, TSN, TPI1, FN3KRP, CRBN,
ACTG1, ATM, DNM2, SLC4A2, CEP41, DOCK11, DPYSL2, THUMPD1, PTPRA, BCL9L, PXN, ZNF512B, PRKCQ, SLC44A2, AIDA, DGUOK, NIPSNAP3B, TMOD3, GMIP, ARPC3, BCKDHB, CYTH1, YWHAB, ARHGAP15, ZNF777,
PDCD4, MAPK3, MYO1G, CD4, ITGAL, SIRPB1, PIN4, RAC2, WDFY1, RBBP9, NHERF1, RPS6KA1, LAIR2, RNPEP, CAPN1, ASAH1, THEMIS2, CMAS, GPSM3, PRKAR1A, HMGN2, ARAP1, S100A4, PRDX5, AHNAK,
PPM1A, APOBEC3G, ACYP1, CASP6, GSTO1, LRRCC1, UROS, RO60, RNF31, AGTRAP, TRAF3IP3, NIPSNAP3A, ARL2BP, VAV1, ALLC, ATP13A3, CRKL, SH3KBP1, PRKCH, WDR37, GSTK1, EVI2B, FLOT2, DENND4B, SLC25A24,
SELENOH, ISG20, CD3D, NOSIP, VAMP3, TECPR1, CNN2, CAPNS1, H1-10, RP2, DCXR, TLE5, GCA, PIP4K2A, SPACDR, GGPS1, PTER, H1-5, KYAT1, ELMO2, AP2A2, CNTROB, HS1BP3, FLNB, ANXA11,
SERPINB1, PPIP5K2, PDP1, HERC1, RPS6KA3, DPYD, PACSIN2, PTK2B, DECR1, H1-2, RGS14, RASGRP4, ABRAXAS1, CD3G, COX6A1, ATP2B4, MSRA, ARHGEF18, DOCK9, LASP1, CCDC158, RAD9A, LCK, CTSZ, FLI1,
NRF1, ANKRD13A, PGGHG, PPP3R1, VPS18, APOL1, GSDMD, LGALS9, MDFIC, MYO9B, UIMC1, IRAK4, ZNF740, FLNA, MAF1, OPA3, BDH2, AP1S2, GSTM4, CDKN1B, PPP2R2D, RIPOR2, BIN1, MYCBP2, GPX1,
BHLHA15, GBP3, VPS26B, SASH3, WDR81, GRK6, HEBP2, GIMAP4, MTMR12, KCNAB2, ING1, IL16, RASGRP2, MTPN, RETREG1, MYH9, GPX4, ACSS1, KRAS, ZMYM2, EML2, BCR, PDCD6IP, RAB3D, EPHX2,
TOLLIP, ELANE, CISD3, COTL1, SH3BP1, PSTPIP1, NMNAT1, CAPN7, HDDC3, NAAA, KATNB1, SERPINB9, PPBP, CAPN2, DDX60, PRPSAP2, WASHC5, KBTBD11, APOBEC3D, FGD3, CA2, NUB1, NECAP2, BPGM, SIT1,
PSMD10, PLIN3, ANP32CP, UBASH3B, HMGCL, FBP1, TBXAS1, MYL6, LDLRAP1, AKR7A2, PACS1, FGG, DLGAP4, VPS4B, LXN, RPS6KA5, RGS10, CASP1, GBP1, EVL, CASP7, PANK4, PTGR3, SSBP2, EIF4E3,
PYGB, PLCB2, CRIP1, PYHIN1, ANP32A, CYRIB, TPRKB, PLEKHA1, LGALS9C, DBT, GSR, CYLD, PRKACA, GRAP2, CHTF8, TPMT, TKT, ITGA4, APOBEC3B, SPTBN1, CIAO3, LBH, PECAM1, PRKACB, TMLHE,
UBE2H, FHL1, ABHD14B, GIMAP7, GUSB, ANXA1, FECH, MOB3A, ARHGAP30, PYGO2, ALDOC, NLRP2, GDI1, HCLS1, DCPS, ETS1, NLRP7, PPP3CA, AKAP8L, LTA4H, HDGF, PSIP1, TOM1, UBE2C, SYNE3,
INPP4A, THEMIS, WAS, MYO18A, ENGASE, SPN, SGTB, EDRF1, NFYC, BPNT1, ADD3, LAT, CAPG, GIPC3, ACTN1, SELPLG, HP1BP3, APOL2, AAK1, WASF2, RASA3, CNPY4, GLOD4, MBD1, CTSS,
HSD17B8, RIGI, PDLIM2, SYTL1, AGO1, CD247, APOBR, MICAL1, PPP1R21, TMEM256, TSTD1, SYNE2, LYZ, SERPINB8, PRDX2, ZNF276, FLOT1, CRYL1, VPS37B, NLRX1, LAIR1, YWHAZ, ITGA2B, RBCK1, DPP4,
GRHPR, DDAH2, PKP1, RAB5B, RNF213, GTF2A1, TIPE2, HNRNPUL1, SCRN1, ITPKB, SEPTIN7, NR2C2, WIPF1, SPTAN1, UBR1, GALK2, MAP4K2, TSG101, FAM107B, CAMK1D, KIAA1614, TSEN2, CYFIP2, HDHD2, ALDH6A1,
DEF6, LPP, ARHGEF6, NEK9, TMBIM1, UGP2, PDLIM1, GATD1, NANS, GSTM5, ANKFY1, OPTN, ARRB1, ATP2A3, APBA1, H1-0, NADSYN1, CZIB, HBA1, CNTRL, MAPK13, PGM2, HERC4, GIMAP1, CHKB,
SENP7, LGALS9B, TAGLN2, UPP1, ABI1, ZNF22, CCR7, GSTM1, CAPZA2, SYPL1, BRK1, MAP2K2, CALM1, DAP, RAP1B, DHRS1, FOXO1, TPP1, ACAP2, CCDC91, NFATC2, MARCKSL1, BRD3, CAMK4, GOPC,
SSBP3, GIMAP8, PSME1, RNASET2, EPN1, NUDT16L1, PTGR2, NFYB, S100A6, ARHGEF1, GSTM2, ADD1, VPS13C, UBA6, ARHGAP45, IDH2, RCSD1, ARHGDIB, SBF1, DERPC, UBE2I, CCM2, ADA, MCU, GIMAP5,
PTPN18, GSS, ADH5, PYCARD, EML4, SYNE1, MAPK1, PRUNE1, OARD1, GRK2, MAPK14, SMARCA1, SRP9, PFKL, ARHGAP1, TBC1D2B, GNAI1, DCK, TRAPPC6B, CASP5, PAXX, TNIK, ZNF512, MGMT, TRADD,
WIPI2, S100A11, PARP10, ALDH16A1, NAXD, CARHSP1, GPA33, IMPA1, SEPTIN1, BID, INPP5D, CDC42, CBL, PHF1, SIPA1, AGPAT1, LANCL1, VASP, SLITRK3, FLYWCH2, BCL11B, DENND2D, HDGFL2, AKR1B1, PIK3CD,
AKAP13, FDXR, APOBEC3H, CRLF3, STX7, TTC9, CHMP7, EML3, SP4, SH3BGRL, VCL, BLVRB, RAB4B, PHYKPL, KCTD12, ZAP70, AKR7A3, GMFG, APIP, HBA2, APPL1, DMAC2L, DNPH1, MOB2, RFLNB,
RAP1BL, HSPA2, CD14, ALDH9A1, TPK1, DCUN1D1, PML, ARHGAP4, ANXA6, ADAM10, CAT, FMNL1, AKNA, SH3GLB2, ATXN3, LY9, LRCH4, CCDC9, SNX6, SEPHS2, NKIRAS2, HACD4, MPI, S100A10, SUN2,
MNDA, TSC22D3, SCRN2, CYBB, PECR, CFDP1, CAMK2G, ERAP1, S100B, CFL1, CYFIP1, ERMP1, MINDY1, CIB1, TSPO, BLOC1S3, CASP4, SDCBP, TMA7, ARRB2, VAT1, PTPA, CTSG, NCKAP1L, CTSD,
PKN1, PRKCB, S100A8, CLTB, PLCG1, OSTF1, TCF7, MAP2K6, THEM4, NIF3L1, ACAP1, AKR7L, ISOC1, SKAP1, CORO1A, F13A1, EIF4EBP2, ARHGAP25, LGALS1, PCIF1, ETHE1, PRKD2, ALAD, SELL, UBASH3A,
TEX30, AHCYL2, EPB41, TBC1D10A, DGLUCY, CAPZB, AAMDC, TMEM63A, FAM169A, TMX4, GALT, DENND4C, MECP2, TXNIP, RAPGEF6, TBCC, PSMB9, FYB1, CTSC, CGGBP1, RTCA, ITGB3, UNK, MPO, FCER1G,
CUTC, NFXL1, HSD17B11, DENND1C, CD3E, UBA7, GRAP, PARP12, TPM1, ABLIM1, DOCK2, ZYX, PPP3CB, CHMP1B, AMPD3, ORAI1, NDRG3, ARPC5, ACO1, ABI3, PLEK, CYBA, NIPSNAP1, NPEPL1, APOL3,
APOBEC3F, SIRPG, WDR91, APBB1IP, DERA, GMPR2, AIF1, TBC1D10C, ROCK1, LHPP, SPATA13, BROX, CRIP2, ARPC4, ITGA6, NAPRT, TMSB10, CAVIN2, TAF9, WDR1, NAE1, PGLS, DR1, SPIN1, MDH1,
HDGFL3, PAK1, HNRNPH2

Gene set: PMC6330361-mmc3.xlsx-Th0 Vs Thp Common Down-Proteins Detected As Differentially Expressed Between Th0 And Thp And Down-Regulated In Th0 When Compared To Thp At Both 24H And 72H
Study: PMC6330361
